long-chain fatty acid metabolic process
Pseudomonas aeruginosa PAO1, Gene Ontology annotations

The chemical reactions and pathways involving a long-chain fatty acid. A long-chain fatty acid has an aliphatic tail containing 13 to 22 carbons.

Identifier: GO:0001676
Synonyms: long-chain fatty acid metabolism
Parent terms: is a fatty acid metabolic process
Child terms with annotated genes: long-chain fatty acid catabolic process (2); long-chain fatty acid biosynthetic process (1)
Aspect: biological process
Evidence codes: IBA biological aspect of ancestor; IEA electronic annotation

Genes annotated directly (3):
- alg44 (alginate biosynthesis protein Alg44): involved in, IEA
- atuH (long-chain-acyl-CoA synthetase): involved in, IBA
- fadD2 (long-chain-fatty-acid--CoA ligase): involved in, IEA

Further genes annotated to more specific terms (3):
fadD1, PA3286, PA0845
